Organism: Xenopus laevis
Source: Xenbase phenotype annotations

Genes whose perturbation gives this phenotype (2):
- foxi1.L (forkhead box I1 L homeolog): mRNA injection PMID:17229765
- foxi1.S (forkhead box I1 S homeolog): mRNA injection PMID:17229765

Phenotype: abnormal ectoderm morphology
Any unspecified morphological anomaly of the ectoderm, such as, for example, abnormal shape or colour.
Identifier: XPO:0101800
Synonyms: abnormal morphology of ectoderm
